Cell type: Bud tip progenitor cell, Lung
Species: Homo sapiens
Database: CellMarker 2.0
Papers: In Vitro and In Vivo Development of the Human Airway at Single-Cell Resolution. Developmental cell 2020 (PMID 32109386)
Tissue: Lung
Condition: normal

Marker genes (3):
- HMGA1 (high mobility group AT-hook 1): experiment (PMID 32109386)
- SFTPC (surfactant protein C): experiment (PMID 32109386)
- ID2 (inhibitor of DNA binding 2): experiment (PMID 32109386)
